Transcription factor: HOXC4 (homeobox C4)
Species: Homo sapiens
Database: ChEA3 tissue library, other lower GI
Content: genes co-expressed with the factor in samples of this tissue

Co-expressed genes (300):
AC138645.2, COL8A2, SORCS2, MN1, TMEM238, ASB2, AC104076.2, RP11-110J1.2, RP11-434H6.2, SPEG, PRR5-ARHGAP8, SFRP2, RPL3P7, HOXC6, ENTR1P2, CLEC2L, JPH2, KCNH2, HTRA3, FZD7, NTN1, TSPAN18, NKX2-3, GRIK5, IRF2BPL,
GPC4, RP5-994D16.12, HOXC8, IGDCC4, RP11-512M8.5, FNDC1, ANKRD63, FOXF2, GAPDHP29, SCN4B, RP1-102E24.6, EIF4EP2, PGM5, FOXF1, LGI1, AOC3, RP11-343B5.1, HNRNPA3P5, COL16A1, FOXO6, GPR142, CAPZA3, ABCD1P2, FKBP4P6, KRT18P47,
CPXM2, RP11-2H8.3, ZNF219, IGKV1D-42, NRARP, ITIH5, COLEC12, CMIP, ZBTB7C, PCP4L1, EMILIN1, H1-10, GDF10, C1QTNF3, YWHAZP7, TINAGL1, FHL1, MAB21L2, ZNRF2P1, CCDC190, PPP1R12B, KRT18P3, SLITRK3, CLEC19A, NGFR,
SORBS1, FZD8, IGLON5, MYH11, PABPC1P10, RSPO2, DRD2, FAM133DP, AGMAT, IGSF9B, PSMC1P2, KCNQ4, TAC3, MSNP1, LLPAC-136A2.1, PITX1, AC124914.3, BAHCC1, DACT1, MMP23B, RP11-639F1.2, VIM2P, NFIX, KRT8P49, FEV,
BTBD17, CFL1P4, FRZB, MYOM1, TCF21, AC005014.5, GNAI2P1, SSTR5, MIPEPP1, GFRA3, HMGN1P36, TUBB8P6, ENPP6, CHCHD3P1, EHBP1L1, CNN1, SNRPGP8, TNRC18, HYAL4, DPT, HNRNPA1P18, TACR2, RPL7P3, RTL3, ANGPTL6,
MAML1, AC083875.2, RAP1BP1, RP11-805F19.4, NEURL1B, GREM2, FOXP4, HNRNPA3P16, GNG8, UXS1, RP11-350D17.3, TRIL, PHB1P15, ALDH1B1, EEF1A1P15, ACTG2, WIF1, ZNF296, MMP23A, COL13A1, CTB-60B18.23, ELN, RP11-467N20.7, GPR119, SSXP10,
INSM1, HLA-DRB8, COL9A3, LCN9, GDNF, SLC8A2, RP11-396C23.3, ADAMTS14, RP11-481K9.4, CEBPA, NOTCH1, RP11-355K23B.1, SYNPO, RP11-478C6.1, BOC, THRA, AL049758.2, ITGA7, POU5F1P5, ALG1L12P, HES4, CDC42EP5, DUSP26, LEMD2, JCAD,
LRP5, SKI, SDC4P, WNT3, FLT1P1, PI16, CHGA, PYY, DYNLL1P3, NCAM1, LIMS2, RP11-438L7.3, RP11-158I3.1, KANK4, RP11-524L6.2, PLIN4, VGLL1, SAR1AP1, KCNN3, PDLIM3, FBRSL1, CLIC1P1, CTD-2501O3.2, PHF2P2, LKAAEAR1,
PTGIS, TUBB4BP7, B3GNT3, DMPK, ARHGEF10L, ENO1P1, EEF1DP2, AC009502.1, PES1P2, CCT4P1, MEX3D, COL9A1, FIBIN, WASF4P, NACC2, ABHD17A, TSPAN7, AMH, PRR13P4, AC093106.4, PCSK1N, RP11-615I2.3, CPE, HSPB1P1, NUTM2F,
ELF4, AP000593.5, HMX1, RP11-286H14.4, C1QL1, ATP5MC2P1, HNRNPH1P3, SLIT2, LA16C-3G11.7, ARL2BPP2, SMYD1, AC255361.1, RP11-77P16.1, SMTN, ZFPM1, CYCSP42, RP11-261B23.1, RPL29P22, RPLP0P11, DPP3P1, C1QL2, RHBDF1P1, CRYBA2, PPP1R1A, EN1,
TSPAN2, RP11-958N24.1, GRIK4, PKMP2, SERPINA4, CNGA3, GPR37, RP11-834C11.12, RPL12P33, NCS1, RP13-228J13.5, GIPC3, ITGA9, PMS2P10, RP13-75G22.1, SNRPCP8, ZFP36L2, TGIF2P1, NTM, CTA-714B7.4, CYSRT1, SLC25A5P8, PTP4A2P1, EPPK1, ITGB1P1,
AC234582.2, SOX9, TNN, COL4A6, FRMPD2B, RP11-555H23.1, POPDC2, RBM38, RAP1GAP, C2orf72, VDAC1P10, AL354828.2, C11orf96, MRPL2P1, C1DP2, SETD1B, FRG1JP, RP11-815J4.5, MMP15, BTF3P9, RP11-759L5.2, REG4, RP11-241F15.9, RP11-147K6.2, CTD-2122P11.1
